Phenotype: Macular hole
Species: Homo sapiens
Database: Human Phenotype Ontology gene annotations
Description: A macular hole is a full thickness gap in the macula, located in the center of the retina.
Identifier: HP:0011508
Parent terms: is a Abnormal macular morphology
Child terms with annotated genes: Full-thickness macular hole (3)

Genes with this phenotype in their diseases (2):
- COL4A5 (collagen type IV alpha 5 chain): X-linked Alport syndrome (ORPHA:88917, very rare)
- HLA-A (major histocompatibility complex, class I, A): Birdshot chorioretinopathy (ORPHA:179, frequent)

Further genes annotated to more specific terms (3):
GUCA1A, GUCY2D, PRPH2
